# open

Organism: Homo sapiens
Source: Harmonizome dataset GeneRIF Biological Term Annotations
Set type: biological term
Association: gene-biological term associations from literature-supported statements describing functions of genes
Measurement: association by literature curation

Genes (311):
FASA IFRD1 HELQ NOS2 LYN EDN1 VDR ZNF141 CCR5 TP73 GABRA1 MIR122 KCNJ11 GFI1B WDR36 NOS3 GH1 GLI1 SLC12A2 CR2 RNPS1 CR1 SNCA ERG28 FASLG
GRIK2 TF HSPB1 TTK KCNA5 ADORA2A KCNA2 NF2 CD27 TPM1 DDC TXN DIO2 GLRA1 UGT1A1 NR5A1 ICAM1 EGLN2 GRIN2B TAC3 NPC2 MVP CYCS OPA1 NUFIP1
HTR2A HLA-F CD70 HSPA5 SLC4A1 COL8A1 BDNF KCNQ1 NRG2 E2F1 BCAR4 HLA-G TTPA FAM174C GPER1 MYEOV PADI2 GHRLOS RYR3 DNM2 CDK4 GRAP2 PSMD1 VAV3 SLC6A4
IGF1R FYN CDH1 CXCL12 LIMS3 NPY1R VCAN STAB1 GJA8 SUFU IQCB1 KPNB1 CLCN1 ERRFI1 APEX1 CYS1 DUX4 EGLN1 CADPS GCK LOXL1 CYP1B1 RORA AIRE SCNN1G
KLRK1 SLC22A2 TRPV5 PCSK9 RLN1 HSPA4 CYP46A1 PNLIPRP2 AQP1 ITGB2 MDM2 MDM4 NEK6 IFNB1 SP1 CP ATP7B GSTM1 CIITA ABCB1 FLT3 APOE LRRK2 F10 CDKN2B-AS1
NCR3 TMCO1 HTT LGALS1 ELN ERBB3 HIF1A NT5E CTCF APP ITGAM ADA CCR7 NOTCH1 SERPINE1 TAAR1 ABCC8 CYP19A1 CFTR GJB2 SIX6 UNC13A MMP1 APMAP XYLB
GABBR2 MEFV SHC1 ARF1 GSTT1 MTOR APRT KCNA4 RB1 RIGI ACSL3 TBK1 KRIT1 SMN1 TAF4 STX1A MIR34A CAV1 TGM2 ADORA1 PAX6 GCNT1 SNAI1 CAV2 ITGB6
BCL2L11 ESR1 TNF MTHFR DCX CABP7 GNB1 ICAM3 NPPB CD151 PPARG KLK11 AKR1B10 STAT5B SEMA3A VAV2 SP4 CACNA1H TIMP1 IL1A HPGD TAAR2 OLFML3 TRPM5 KCNJ1
DDX19B PTPN6 BCKDK P2RY12 GRIA1 SNAI2 C3 GAMT RCBTB1 CTCFL KCNE1 TMPRSS11E REST TCF7L2 PPARA CHMP4A HCAR2 TNNI3 BCL2L12 CPLX1 IL33 PIN4 COL8A2 KCNK3 TAF4B
CXCR4 TNNC1 KCNN4 SMARCB1 DUOX2 MYOC TMPRSS2 GJB6 IL1B NOS1 GRIA2 C9orf72 SLC7A5 CDC42 S100A10 EGFR SLC18A3 FNBP1L KCNMA1 LTBP2 EPB42 SLC12A5 DCK TTR TMX2
TRPM8 TSPO CFB ITGAL GSTP1 SYT10 TAL1 PELP1 ERG SSPN SERBP1 P2RY1 IL6 PTGS2 ITGB1 SCN4A BACE1 NUMA1 AKR1B1 CHSY3 CFD SOX9 CSNK2A2 ZBTB18 CHRNB2
CETN2 KCNH2 CYP2D6 COMMD1 FAS TRAF6 RYR1 POU1F1 OPTN KCNA3 CSNK2A1 ARX PDK4 PATL1 EPHA5 CD46 MYDGF RPGR CHRNA5 ASB10 CACNA1F ADARB1 ANO2 TP53 CSNK2B
LAMTOR5 MAD2L1 F3 MEN1 NEWENTRY SEC14L3 NCOR1 VEGFA BIRC2 CHRNA4 CACNA1C
